Organism: Homo sapiens
Source: Enrichr library DepMap CRISPR GeneDependency CellLines 2023
Set type: genes whose CRISPR knockout reduces the fitness of a cancer cell line
Resource: https://depmap.org/

Genes (494):
CDH1, STARD3, NAALADL1, CA5A, PDCD5, KRT28, MEN1, RCOR1, NPEPPS, KRT4, ELF3, SLC25A10, EXT1, SH3BP5L, TLCD1, LOXL3, MRPS18B, OR1D5, MAST1, DIPK1A, LLPH, PIGO, PCGF2, PCIF1, CEP131,
ISYNA1, KRAS, WWTR1, PRR7, CEPT1, SPTSSA, ATP5MK, ATP5MG, IRS2, GPAT2, STT3B, MORC2, RSAD1, MIEN1, LAMTOR4, ATP5MC1, ARID1B, PAXIP1, RARS2, KLF6, LYRM2, FOXO3, DPM3, UBE4B, NDUFA6,
ERBB3, KRTAP10-1, ZFC3H1, SINHCAF, ARHGEF5, CCR7, EIF4E2, ESCO2, MYO18A, CTNNA1, FAM20B, XYLT2, DPPA5, F3, FIBP, SLC39A10, SELENOH, SLC7A5, EHD1, EPOP, RABIF, TRAF2, PRKCZ, CCDC87, RHPN1,
EHBP1L1, EXOC8, STRC, ANP32E, VPS4B, OR4K1, GRHL2, TP53BP2, PARD3, ARHGEF26, PLCB3, OTX1, MT2A, CD276, DNAAF9, YWHAG, ASCC3, PTMS, FAF2, YAP1, CTBP2, SLMAP, LETMD1, UBIAD1, BRI3,
UQCC3, HOXB9, LGALS7B, OR4C46, TNPO1, GLRX5, KMT2D, HSPA6, COQ2, DDN, MYLK2, PDE12, AURKAIP1, OR4D9, WASHC2C, WDR44, PDCL, STAMBP, GSDMB, CACNB3, ZFP36L1, ARL5C, LASP1, FAM50A, PIGP,
EPC1, PBRM1, FKBP10, PRKCI, STK3, TBL1XR1, TSC22D2, AMY2A, CAPN1, SLC7A1, NDUFAF4, PPIH, NXT1, EMC4, DNAJC30, ANKRD65, SIX4, SETDB1, XKR7, NDUFS2, GOLGA6D, BAP1, AFDN, NCOR1, RAB10,
CNIH4, TWF1, GLRX3, RAB6A, PIGH, PIGS, MRPS31, ARID2, CAV2, UFM1, PPP4R3A, NXNL2, KRTAP10-9, GPX8, SLC3A2, YPEL3, VCF2, AP3B1, FBLIM1, LIN9, RHOF, DUXA, SCAND1, PEG10, MAP3K1,
TKFC, DVL1, NUP58, C3orf38, ARSB, GMNN, RHBDL3, SIPA1, COG4, ARHGAP29, KCTD10, PIK3R2, PDS5A, GLI4, SIRT7, HNRNPUL2, NAPRT, ENKD1, OVGP1, LCE3A, GIGYF2, RIPK4, NDE1, NFKBIE, HECTD1,
STUB1, LUC7L2, KRTAP4-3, ZNF217, MEX3A, HAP1, FNDC3B, NFIC, MGAT2, IDH3A, CYP27B1, F11R, UBA6, RELA, PIGW, MAP3K11, XAGE3, PXN, TMEM230, DDRGK1, CCDC85B, EDC4, H3C4, UQCRQ, ZNF185,
CARM1, ANXA8L1, FBXL6, BAZ1B, BRD2, ARMCX6, MYBPHL, CHST8, GIGYF1, CYP2A13, KIFBP, KRT25, PIGL, LRRC37A3, TM2D2, CSH2, TLN1, SPACA3, CYB561, PAGR1, TUBB4B, NSMCE4A, ABHD15, TFAP2C, ICMT,
SMURF2, NUTM2A, PAFAH1B3, PRKAR2A, PLAGL2, EFR3A, SUCLA2, DYNC1LI2, STARD7, NOCT, ARPC2, MRPL58, TJP1, KRT31, RHOC, RHOA, FOSL2, MPV17L2, EED, PIGY, ZNF593, ATP5PO, MOK, NAA38, VCPIP1,
ATP5ME, SOWAHC, AKR1B15, SIMC1, NDUFA8, CARD10, KIAA1143, ACD, NCKAP1, ZNF417, HAPLN2, PNMT, PIGM, PDCD6IP, KLF7, HSF1, SUZ12, VOPP1, H1-4, METTL15, LSM12, ZFAND5, MRPS35, DRAP1, ENPP7,
IPPK, PTK2, UNC50, CLK2, MZF1, JUN, SPATA13, LRRC3C, METTL1, ELL3, STRIP1, TEKT4, TCAP, KLF16, FAAP20, POLR3D, ZNF394, NCOA4, CORO6, C8orf33, KRT33A, HOXC13, NDUFA13, CDC25B, ZPBP2,
ALG10B, IRF6, CYC1, H2AC8, RCN2, INTS10, TMEM167A, STXBP3, AQP7, BCAS3, ASPM, TEAD1, ZNF658, CEP43, SLC35B2, SEC62, RPP25L, FASN, SETD5, TUBA1A, JMJD6, SAMD12, PKN2, NPB, TRIM61,
KLHL11, UXS1, NR2C2AP, EXT2, PTAR1, THAP7, CRK, SLC2A1, CEP78, RCC1L, CDK6, FAM89B, TCERG1, DERL2, NIPBL, TMEM165, PCNX3, TNS3, SOX9, AIF1, ZNF91, PPP1R3E, PRDX2, BRMS1, PSMG1,
RASA4, ZFP36L2, HOXC10, PLEKHM1, AMBRA1, CTAGE9, RAB11FIP4, CST3, DERL1, KRTAP5-1, WDR26, GATAD2A, MARCHF5, NUDT16L1, BLTP2, GNAQ, PDCD6, CPAMD8, TADA2A, RGP1, VTI1B, LST1, POC1A, ARL4D, WDR48,
GAS1, GOLGA6B, NTAN1, PARD6B, CARNS1, METTL17, FERMT2, SPAG5, ATP23, DPM2, POLQ, H2AC25, RBM10, SVBP, TM2D1, DYNC1LI1, CERS2, ARV1, VPS52, FSCN2, CBLN1, JUNB, NISCH, MAP2K2, LSM14A,
ERBB2, FKBP1A, SCYL1, P3H4, NDUFB6, LRRC37B, MRPS30, CNOT9, CDC25A, SNX32, MGAT1, C16orf86, VPS36, TEAD3, NDUFV1, UBE2H, C1D, FOSL1, MRGPRX3, MANF, DNAJA1, NDUFAF3, MT1X, SLC38A2, SSR2,
C17orf58, TMSB10, FAHD2A, H2AC7, KCNJ9, OR4N2, METTL23, OR2T2, VPS4A, DDA1, PAQR6, ITGB1, MEMO1, UBE2S, BCAP31, PC, MUC20, CMIP, PTBP1, BRK1, SREBF1, TEFM, IRF2BP2, CSKMT, VPS54,
TGIF1, RCE1, SLC25A28, KIFC1, PIK3CA, CXCL2, NCOA6, HNRNPR, GJD4, H1-2, ITGAV, RICTOR, KLF5, SLC25A5, PABIR1, MZT2A, SPEF1, SCAF8, CTNND1

Set: SNU-216
